miR-96-5p
Mus musculus, TargetScan Mouse

Method: predicted from conserved seed matches in 3' UTRs; 8mer sites are usually the strongest, then 7mer-m8 and 7mer-A1

Predicted targets whose best site is 7mer-1a (492):
Arpc1b, Efnb2, Grb2, Smad1, Myo1c, Ppp1r12a, Amph, Adam19, Rsc1a1, Arhgef3, Pan3, Pfn1, Mrtfb, Tmem74, Cnih4, Dpysl5, Marchf3, Paip2, Hecw2, Adgrl1, Cdk12, Esyt1, Nampt, Adgrg6, Mast4,
Shank1, Cadm1, Thbs2, Tmem126a, Retreg1, Tox, Sap30l, Tbc1d22a, Clock, Bod1l, Smim14, Rab6b, Mapre1, Paip1, Ssh2, Dock9, Trio, Foxo3, Acvr1, Champ1, Pafah1b1, Fam53c, Scn3a, Pde7b, Rad23b,
Siral2, Myadm, Srpk1, Epas1, Sos1, Dmrt3, Cxadr, Bcl2l13, Kcnc3, Dcun1d3, Hs2st1, Ret, Nid1, Tmem127, Ywhag, Egr3, Arid3a, Cobll1, Snf8, Fyttd1, Ube2l3, Fhl3, Ap1s3, Vldlr, Ell,
Fam43a, Dock4, Pdgfra, Arhgap29, Wnt2, Prkcz, Aff4, Cacna1b, Fgf9, Edem3, Adamts18, Dennd6a, Pou4f1, Rbm15, Slc35c1, Drgx, Reep1, Cbarp, Scn2a, Dnmt3a, Etf1, Prepl, Sik1, Zic3, Vwa3b,
Taf4, Ubxn10, Kpna3, Fam171a1, Jade2, Kcnh5, Prox2, Sgk3, Tspoap1, Reck, Celf6, Fam78a, Miga2, Slc43a2, Lmod1, Plekha8, Nop9, B3galt2, Rhobtb1, Bicd1, Zdhhc5, Grb10, Rasa1, Pdzd2, Mak,
Tspan9, Kdelr1, Greb1, Slc30a9, Nrn1, Adam22, Atxn1l, Pdia4, Ccnd2, Cadm2, Celf1, Chmp2b, Prelid3b, Phaf1, L3mbtl1, Sez6l2, Stx5a, Onecut1, St6galnac3, Ero1b, Cog3, Cntn1, Fndc3b, Daam1, Ywhae,
Kif19a, Fbxo33, Rarg, Kcnj14, Fyco1, Trp53inp1, Gja3, Arfgef3, Pcnx1, Mef2d, Mbnl2, Cttn, Med12l, Ttbk2, Ctdp1, Elavl4, Atp9a, Trabd2b, Fbxo42, Lmtk2, Hdac9, Lsm14a, Ptgr3, Unkl, B3gnt2,
Stxbp5, Kdelr2, Ago2, Mgat2, Rab7, Rnf208, Ints13, Clvs1, Usp13, Prrg3, Fnbp1, Ago1, Smad7, Ube2w, Nt5dc3, Cep85l, Elavl1, Bnc2, Mapk9, Fam168a, Plekhh2, Fzd3, Snap23, Tox3, Ntmt2,
Arhgap17, Antxr2, Maf, Isl1, Zbtb7a, Usp5, Atoh8, Unc5d, Ppp1r11, Ell2, Rab2a, Dclre1b, Gcnt4, Phf6, Add3, Gm6878, Mturn, Ptpn1, 2310022B05Rik, Kcnk10, Rac1, Magi1, Wdr47, Myo1d, Cul5,
Trim37, Ccny, Fmr1, Adgrl3, Acer2, Rftn1, Foxn3, Rnf130, Ppil1, Nuak1, Cbfa2t3, Lpp, Znrf1, Fxr1, Fam110b, Ralgps2, Egln1, Ccdc92, Adgrl2, Sesn2, Phf13, Lgi1, Cacna2d1, Fgf14, Pkn2,
Slitrk4, Fam222b, Bend4, Pbx2, Mfap3, Cbln4, Slc25a51, Snai2, Fat3, Amotl2, Nf1, Map3k20, Mpp1, Adra2c, Clic5, Dixdc1, Prr11, Orc5, Stag1, Satb2, Eea1, Lhx1, Rabgap1, Ccnj, Arrdc3,
Gnaq, Nup155, Evi5, Scn9a, Cdc37, Tiam1, Tpd52, S1pr1, Ccdc88a, Gorasp1, Igf1r, Clptm1l, Selenoi, Git2, Slc1a2, Sp8, Mctp2, Flot1, Cdv3, Tenm4, Dscam, Pyroxd2, Denr, Tapt1, Cbx2,
Zcchc14, Klf13, Tnfaip8, Ddb2, Elmo1, Zbtb20, Kif5a, Rapgef5, Zfand4, Frmd4a, Slc8a1, Ago3, Slc35b4, Prlr, Eif2s1, Coro1c, Gcnt1, Stk26, Kctd2, Hoxa9, Lcor, Aebp2, Numb, Phf21b, Gphn,
Ncald, Csrnp3, Elavl2, Shc4, Peds1, Pias1, Anxa11, Dcx, Pax6, Prdm1, Mios, Wipf1, Ddi2, Creb1, Bcat2, Sinhcaf, Reps2, Myo19, Nckap1, Scn1a, Braf, Atp8a1, Syne2, Asxl3, Camsap2,
Lmnb2, Pcsk5, Ncoa4, Pdcd6, Bcl2, Dync1li2, Slc35a2, Pcmtd1, Tarbp1, Pcx, Itpr1, Pak3, Gk, Camkk2, Taf12, Phldb1, Eif3j1, Commd1b, Etl4, Taf4b, Ube2k, Golph3l, Med14, Otud6b, Tnrc6a,
Aatk, Cdc42bpa, Zfc3h1, Mycbp2, Myb, Tspan14, Bnip3, Plekha7, Spats2l, Pcmt1, Nufip2, Polr3g, Arcn1, Prps2, Lrit1, Tsc22d2, Cebpa, Zfp398, Esrrg, Yes1, Onecut2, Astn1, Cers2, Ahcyl1, Eml5,
Tmem86a, Igdcc3, Fnta, Qki, Ppfibp1, Vps26a, Zfp697, Dnajc30, Castor2, Ppp4r2, Tmem115, Vps26b, Pik3r1, Has2, Dmxl1, Rab40b, Slc39a13, Ebf1, Rdx, Pcdh8, Septin9, Rwdd4a, Kdm6a, Lims1, Arhgdia,
Sp3, Ndrg1, Smcr8, Fam149b, Zfp532, St3gal2, Rgs17, Rab34, Rims3, Ktn1, Brms1l, Ptpn4, Mllt1, L1cam, Slc44a2, Appl1, Sbds, Igsf3, Bco1, Wasf2, Arid4a, Rcor1, Rell1, Gprasp2, Slco3a1,
Kat7, Macir, Mitf, Phyhipl, Mospd2, Dgkg, Mgat5, Cep83, Dbx1, Myo1b, Nr4a3, Arel1, Taf15, F13a1, Trp53inp2, Gpr22, Pdzd8, Klhl2, Rbm26, Ilrun, Ep300, Tmem50b, Nox4, Ppp3ca, Rcc2,
Tns1, Tead1, Slc33a1, Tspan4, Dcun1d1, Dgcr2, N4bp1, Kctd7, Gxylt1, Dyrk2, Gpr85, Gabrb1, Atg7, Tln1, Kcnj2, Eif3j2, Mecom

Predicted targets whose best site is 7mer-m8 (278):
Pcdh17, Rdh10, Ppp4r3a, Rap2b, Ppp1r12c, Ryk, Cbx5, Phf10, Gap43, Erc2, Ovol1, Bcl2l11, Kmt2a, Abat, Ephb2, Cnot9, Rassf8, Cav1, Gramd2a, Tll1, Septin11, Zfp609, Cep170, Bcr, Uck2,
Zfhx4, Trpm3, Rtl4, Scaf11, Rictor, Faf2, Ugt8a, Ccdc88c, Tsku, Spast, Frmpd4, Slc16a7, Ube2g1, Anxa3, Coa4, Paqr8, Rap1gap2, Rab8b, Cygb, Phactr4, Rbm25, Gulp1, Hoxa5, Gpr137, Pggt1b,
Plch1, Pappa, Cacnb1, Cpeb4, Atxn1, Filip1, Rhpn2, Ppp3r1, Cobl, Ash1l, Myo16, Xiap, Furin, Grin2b, Rnf152, E2f5, Atg9a, Slc25a42, Snx16, Rita1, Slco4c1, Stmn2, Reep2, Azin1, Stard7,
Pik3c2a, Jmjd6, Acvr2a, Stk35, Vat1, Slc35e4, Igsf11, Pak1, Cyb561d1, Homer1, Slc16a13, Edem1, Aifm3, Hcn4, Ldb1, Mab21l2, Iqsec1, Zdhhc17, Mcf2, Crkl, Map3k2, Inpp5a, Plagl1, Msn, Cd248,
Trim46, Ptpn9, Mob1b, Cers5, Rnf217, Anxa13, G6pc2, Tmem163, Jpt2, Tbc1d22b, Zeb1, Gm28635, Strbp, Ldlrad4, Plpbp, Sp7, Abl1, Gpr39, Mfhas1, Pde8b, Gpm6a, Nptx1, Lnx2, Cbx6, Gna11,
Ctdsp1, Shc1, Ldb2, Mtdh, Pgap1, Ppm1f, Grid2, Cdc42bpb, Cacna1c, Grm5, Maco1, Arl10, Slc25a25, Csnk1d, Rhob, Cdk5r2, Lrig1, Plcb4, Atg13, Magi3, Irf6, Arpp19, Spsb1, Atp2b4, Bicral,
Gpm6b, Scyl3, Wdr26, Plxdc2, Tacc1, Brinp2, Slc24a4, Foxo4, Adam23, Vat1l, Secisbp2l, Tgfbr1, Sema6a, Fut9, Rps12, Tm9sf4, Cpsf6, Tcf4, Btbd3, Crebrf, Itpr2, Fyn, Tmx4, Jmjd1c, Arhgap24,
Irs1, Bsdc1, Pou3f2, Cnot6l, Tmem178b, Cables1, Or51e2, Avil, Fibcd1, Ext1, Atg16l1, Usp45, Ssc4d, Pdk2, Cdyl2, Csrnp1, Alk, Gga2, Sh3bp5, Pmepa1, Cabp1, Tbx15, Rab27a, Hhip, Basp1,
Cnn3, Tnik, Coro2b, Capns1, Naa50, Fosl2, Fam81a, Stn1, Hspa13, Ccng2, Slc2a13, Mtor, Celsr2, Tmbim6, Atf7ip, Rims4, Onecut3, Nova1, Nacc1, Cacng5, Zfp322a, Mtmr3, Cep97, Kras, Creb3l2,
Miox, Foxp2, Nhlh2, Dchs1, Ctnnd1, Xkr7, Hspa2, Mtmr12, Rufy2, Tpm2, Slc12a5, Jazf1, Baz1b, Npnt, Prrx1, Nanos1, Amer2, Cacna2d4, Camta1, Arid5b, Usf3, Kctd16, Sppl2a, Oxsr1, Rsf1,
Pcdh11x, Scamp3, Epb41l3, Fam135b, Samd12, St3gal3, St7, Slc39a10, Ginm1, Tmx1, Nkap, Mbnl1, Mtf1, Clvs2, Abca1, Tsc22d3, Shox2, Gabpb2, Wipi2, Adgrb3, Dennd2c, Slain2, Rbfox1, Ids, Ajap1,
Sec62, Lcp1, Rab35

Predicted targets whose best site is 8mer (291):
Sun2, Ankrd45, Ppp2r3a, Lamc1, Tbx1, Nptx2, Map2k3, Pura, Evi5l, Adcy6, Prima1, Stk17b, Foxk2, Slc12a6, Map2k1, Rev1, Yipf4, Lrch2, Sort1, Grhl2, Col13a1, Terb1, Rab23, Prdm16, Snx29,
Trib3, Slc39a1, Zfp449, Eif4ebp2, Zhx2, Cdh20, Tmem212, Zmynd19, Slc61a1, Nus1, Cpm, Zkscan17, Casp2, Foxf2, Sh3kbp1, Prkce, Spen, Farp1, 2810459M11Rik, Dock1, Slitrk2, Dhcr24, Dpp8, Phf20l1, Sox5,
Fzd9, Dlat, Brwd3, Gm20388, Atp6v1c1, Echdc1, Pacs1, Slc10a3, Prrt3, Dpy19l3, Tfdp2, Mdm4, Tmem203, Grid1, Zfp704, Pard3b, Brpf3, St3gal6, Vangl2, Klhl7, Cdc42bpg, Rnf183, Celf2, Cdc73, Fut4,
Sesn3, Fbxo41, Nlgn2, Nhlrc3, Celsr3, Zbtb1, Morf4l2, Celsr1, Dnaaf9, Igf2bp1, Xkr4, Unc13c, Zfand5, Cnnm3, Luzp1, Lrrc28, Phip, Pou2f3, Ppp1r9b, Dnajc1, Med1, Pcif1, Gprc5b, Rab21, Rnf121,
Sox6, Cog5, Epb41l4b, Brwd1, Cd164, 2610528J11Rik, Jam2, Mterf2, Tmcc3, Slc6a9, Kcnc2, Slc22a21, Dcaf10, Rundc3b, Ankrd52, Lekr1, Arpc5l, Nexmif, Pou2f2, Lmtk3, Inava, Gan, Fhl1, Slc16a9, Mon2,
Gid4, Etv3, Tmem198, Tns3, Camk2n1, Gng12, Ppm1l, Cdh7, Vamp3, Prkar1a, Prpf19, Mras, Adgra2, Frem1, Gdnf, Gm16867, Ezr, Epha3, Kpnb1, Bach2, Fem1b, Prtg, Gpc3, St8sia3, Abcd1,
Zfp36l1, Tktl1, Eef1akmt2, Cacnb4, Rps6ka6, Tc2n, Deptor, Gria1, Nova2, Pcgf5, Fbxw11, Chst1, Nipbl, Gad2, Slc38a4, Dgkh, Rnf139, Gnai3, Tmem170b, Slc35a1, Serpinb2, Zcchc3, Foxq1, Zbtb41, Eif4e2,
Chic1, Erg28, Slc22a5, Socs7, Insig2, Abca2, Ttyh3, Ogt, Tnrc6b, Rapgef4, Sh3pxd2b, Rab3c, Slc22a23, B4galnt1, Mdp1, Hs3st1, Tbc1d24, Opcml, Neurod4, Tes, Sv2c, Zic2, Sowahc, Epha5, Zhx1,
Cpeb1, Ccdc50, Arfgap2, Htr1b, Arhgef12, Umad1, Myo5b, Nat8l, Nedd4l, Tmem145, Spin1, Ipo9, Myrip, Dlgap2, Cpsf7, Galnt2, Ralgps1, Sema3a, Tut4, Slc7a8, Tbl1x, Ddhd1, Fhip1b, Arsj, Csad,
Morf4l1, Plod2, Slc18a3, Plppr4, Bmp2k, Ankib1, Emc7, Pnpla8, Klf3, Rufy1, 3110021A11Rik, Ntn4, Sdc2, Sec14l1, Nsg1, Hook3, Parm1, Pet117, Trim71, Ankrd27, Mtcl2, Ahr, Itga3, Tcf7l2, Cyrib,
Plekhm1, Klhl8, Erlin1, Ddah1, Slc1a1, Stmnd1, Snx30, Galr1, Eif5, Plscr2, Ehd1, Nudt2, Ptp4a1, Map3k3, Cep170b, Fem1c, Mief2, Hdac7, Tbr1, Tmem169, Frs2, C1galt1, Pik3ca, Specc1, Chst10,
Socs6, Hbegf, Slf2, Riox1, Xdh, Dgkk, Bicd2, Lrrc3, Wdr82, Zbtb37, Ebf3, Foxo1, Col25a1, Rgs2, Mtss1, Slc25a1
